# perinuclear region of cytoplasm

Organism: Homo sapiens
Source: miEAA, miRPathDB GO Cellular component mature

microRNAs (39):
hsa-miR-3918, hsa-miR-155-5p, hsa-miR-218-5p, hsa-miR-148a-3p, hsa-miR-19a-3p, hsa-miR-1226-3p, hsa-miR-195-5p, hsa-miR-6811-3p, hsa-miR-19b-3p, hsa-miR-7852-3p, hsa-miR-6073, hsa-miR-6802-5p, hsa-miR-130a-3p, hsa-miR-331-3p, hsa-miR-148b-3p, hsa-miR-484, hsa-miR-519a-3p, hsa-miR-328-3p, hsa-miR-203a-3p, hsa-miR-744-5p, hsa-miR-152-3p, hsa-miR-6514-3p, hsa-miR-130b-3p, hsa-miR-22-3p, hsa-miR-6889-5p,
hsa-miR-142-3p, hsa-miR-133a-3p, hsa-miR-16-5p, hsa-miR-34a-5p, hsa-miR-519b-3p, hsa-miR-4505, hsa-miR-1-3p, hsa-miR-15b-5p, hsa-miR-92a-3p, hsa-miR-519c-3p, hsa-miR-106b-5p, hsa-miR-6777-5p, hsa-miR-296-3p, hsa-miR-4746-5p
